# CDK4 (cyclin dependent kinase 4)

Organism: Homo sapiens
Source: KEA3, Cheng.PPI library
Content: binding partners compiled by Cheng and colleagues

Interacting proteins (124):
- RPL34 (ribosomal protein L34)
- CDK7 (cyclin dependent kinase 7)
- CDT1 (chromatin licensing and DNA replication factor 1)
- DAZAP2 (DAZ associated protein 2)
- HMGXB3 (HMG-box containing 3)
- COPS5 (COP9 signalosome subunit 5)
- BMPR1B (bone morphogenetic protein receptor type 1B)
- MCC (MCC regulator of Wnt signaling pathway)
- FOXM1 (forkhead box M1)
- HSP90AA1 (heat shock protein 90 alpha family class A member 1)
- CDKN1A (cyclin dependent kinase inhibitor 1A)
- SENP3 (SUMO specific peptidase 3)
- OTX2 (orthodenticle homeobox 2)
- RFC1 (replication factor C subunit 1)
- CCND2 (cyclin D2)
- RFC4 (replication factor C subunit 4)
- PPP1CC (protein phosphatase 1 catalytic subunit gamma)
- TSPYL2 (TSPY like 2)
- PSMD9 (proteasome 26S subunit, non-ATPase 9)
- MYOD1 (myogenic differentiation 1)
- MZF1 (myeloid zinc finger 1)
- HSPA8 (heat shock protein family A (Hsp70) member 8)
- TRMT2A (tRNA methyltransferase 2A)
- NOL12 (nucleolar protein 12)
- H1-3 (H1.3 linker histone, cluster member)
- PSMA6 (proteasome 20S subunit alpha 6)
- IRF8 (interferon regulatory factor 8)
- RBL2 (RB transcriptional corepressor like 2)
- ORC3 (origin recognition complex subunit 3)
- PKM (pyruvate kinase M1/2)
- CUL4B (cullin 4B)
- PRMT5 (protein arginine methyltransferase 5)
- IL15RA (interleukin 15 receptor subunit alpha)
- MTFP1 (mitochondrial fission process 1)
- PTMA (prothymosin alpha)
- DBNL (drebrin like)
- SNCA (synuclein alpha)
- DUSP9 (dual specificity phosphatase 9)
- GLI1 (GLI family zinc finger 1)
- SHOX2 (SHOX homeobox 2)
- CDKN2A (cyclin dependent kinase inhibitor 2A)
- SMC3 (structural maintenance of chromosomes 3)
- RBL1 (RB transcriptional corepressor like 1)
- CDKN2C (cyclin dependent kinase inhibitor 2C)
- MAPRE2 (microtubule associated protein RP/EB family member 2)
- ZNF101 (zinc finger protein 101)
- DDAH2 (DDAH family member 2, ADMA-independent)
- H1-1 (H1.1 linker histone, cluster member)
- MMS19 (MMS19 cytosolic iron-sulfur assembly component)
- SLBP (stem-loop histone mRNA binding protein)
- PCLAF (PCNA clamp associated factor)
- CDC45 (cell division cycle 45)
- IFI27 (interferon alpha inducible protein 27)
- ZNF655 (zinc finger protein 655)
- ARID4A (AT-rich interaction domain 4A)
- LYN (LYN proto-oncogene, Src family tyrosine kinase)
- NCOA2 (nuclear receptor coactivator 2)
- SERTAD1 (SERTA domain containing 1)
- CDK5R1 (cyclin dependent kinase 5 regulatory subunit 1)
- ASPM (assembly factor for spindle microtubules)
- WDR33 (WD repeat domain 33)
- PGD (phosphogluconate dehydrogenase)
- SMAD2 (SMAD family member 2)
- COPS6 (COP9 signalosome subunit 6)
- CAPNS1 (calpain small subunit 1)
- MARCKS (myristoylated alanine rich protein kinase C substrate)
- CDC6 (cell division cycle 6)
- SP1 (Sp1 transcription factor)
- CCND3 (cyclin D3)
- CCND1 (cyclin D1)
- ACTR3B (actin related protein 3B)
- RPRM (reprimo, TP53 dependent G2 arrest mediator homolog)
- CIB1 (calcium and integrin binding 1)
- CUL3 (cullin 3)
- PSMD10 (proteasome 26S subunit, non-ATPase 10)
- SMC1A (structural maintenance of chromosomes 1A)
- H1-0 (H1.0 linker histone)
- ANKRD12 (ankyrin repeat domain 12)
- NUP155 (nucleoporin 155)
- SMAD3 (SMAD family member 3)
- EPRS1 (glutamyl-prolyl-tRNA synthetase 1)
- BAG6 (BAG cochaperone 6)
- UHRF2 (ubiquitin like with PHD and ring finger domains 2)
- PAX3 (paired box 3)
- CNOT7 (CCR4-NOT transcription complex subunit 7)
- CSTF3 (cleavage stimulation factor subunit 3)
- CCNA2 (cyclin A2)
- PPP2R1A (protein phosphatase 2 scaffold subunit Aalpha)
- TGFBR1 (transforming growth factor beta receptor 1)
- CDC37 (cell division cycle 37, HSP90 cochaperone)
- TCF4 (transcription factor 4)
- ATP5F1B (ATP synthase F1 subunit beta)
- LUC7L2 (LUC7 like 2, pre-mRNA splicing factor)
- RB1 (RB transcriptional corepressor 1)
- CDKN1B (cyclin dependent kinase inhibitor 1B)
- PSME1 (proteasome activator subunit 1)
- CDKN1C (cyclin dependent kinase inhibitor 1C)
- MYC (MYC proto-oncogene, bHLH transcription factor)
- VTA1 (vesicle trafficking 1)
- PRKAR1A (protein kinase cAMP-dependent type I regulatory subunit alpha)
- SAP25 (Sin3A associated protein 25)
- WDR77 (WD repeat domain 77)
- ZNF335 (zinc finger protein 335)
- CUL1 (cullin 1)
- COPB2 (coat protein complex I subunit beta 2)
- CCNE1 (cyclin E1)
- GEMIN4 (gem nuclear organelle associated protein 4)
- SETDB1 (SET domain bifurcated histone lysine methyltransferase 1)
- ZBTB16 (zinc finger and BTB domain containing 16)
- BRCA1 (BRCA1 DNA repair associated)
- ZNF219 (zinc finger protein 219)
- BIRC5 (baculoviral IAP repeat containing 5)
- CDKN2D (cyclin dependent kinase inhibitor 2D)
- BCL11A (BCL11 transcription factor A)
- CDC7 (cell division cycle 7)
- SKP1 (S-phase kinase associated protein 1)
- CDKN2B (cyclin dependent kinase inhibitor 2B)
- SIRT2 (sirtuin 2)
- TK1 (thymidine kinase 1)
- ARRB2 (arrestin beta 2)
- PPP2R1B (protein phosphatase 2 scaffold subunit Abeta)
- ANXA7 (annexin A7)
- PPP1CA (protein phosphatase 1 catalytic subunit alpha)
- UBXN1 (UBX domain protein 1)
